Organism: Mus musculus
Source: Mouse Genome Informatics, Mammalian Phenotype annotations of single-gene genotypes

Genes whose perturbation gives this phenotype (4):
- Itga8 (integrin alpha 8): Itga8<tm1Lfr>/Itga8<tm1Lfr> PMID:10742111
- Mir96 (microRNA 96): Mir96<Dmdo>/Mir96<+> PMID:19363478
- Myo6 (myosin VI): Myo6<chl>/Myo6<chl> PMID:23485424
- Wfs1 (wolframin ER transmembrane glycoprotein): Wfs1<tm1.1Bedel>/Wfs1<tm1.1Bedel> PMID:37386014

Phenotype: fused vestibular hair cell stereocilia
coalescence of the nonmotile, actin-filled specialized microvilli (stereocilia) normally arrayed on vestibular hair cells, often resulting in giant stereocilia
Identifier: MP:0004516
Synonyms: fused vestibular stereocilia; fusion of vestibular hair cell stereocilia; giant vestibular stereocilia; vestibular hair cell stereocilia fusion
Parent terms: is a abnormal vestibular hair cell stereociliary bundle morphology
